Organism: Mus musculus
Source: TFLink, small- and large-scale evidence

Targets (4):
Dsg4, Foxq1, Krtap19-2, Spi1

Transcription factor: Hoxc13 (homeobox C13)
